# SMG9

Organism: Homo sapiens
Source: miEAA, NPInter mature

microRNAs (7):
hsa-miR-7153-5p, hsa-miR-326, hsa-miR-146b-5p, hsa-miR-877-3p, hsa-miR-330-3p, hsa-miR-19b-1-5p, hsa-miR-146a-3p
